Transcription factor: VSX2 (visual system homeobox 2)
Species: Homo sapiens
Database: ChEA3, Enrichr query co-occurrence library
Content: the 300 genes that most often appear with the factor in gene lists submitted for enrichment analysis

Co-occurring genes (291):
SLC6A2, PAX6, CACNA1A, PAX2, INSM1, LHX2, PAX7, PAX3, UNCX, LMX1B, GBX2, EN1, LHX1, ONECUT2, POU4F2, LHX5, OTX2, NEUROG2, LHX3, ALX4, PAX5, PITX2, LPAR1, NR2E1, GATA4,
NR2F2, PTP4A3, EBF3, ONECUT1, GATA3, NR5A1, FOXD3, BARHL2, SIM1, SOX9, TINAGL1, LHFPL3, LHX4, LHX9, CHD6, POU4F1, BHLHE40, TLX3, MSX1, OTP, POU3F1, TRPM2, COL2A1, MSX2, EOMES,
EN2, FEZF2, SOX17, CUX2, EBF1, TBX2, PRKRA, DLX2, TFAP2A, NEUROD1, GATA5, PHOX2B, ZIC3, FOXC1, RUNX3, FOXB1, AURKB, TBX4, SIX6, ESRRG, HMX1, IRX4, OLIG2, GATA2, SOX1,
ZIC2, TBX1, ATF3, ASCL1, OTX1, GLI2, GSX1, FOS, TFAP2B, ZIC1, NR5A2, ALX1, OSER1, LMX1A, PROX1, FOXC2, PAX9, TBX15, HAND1, ESRRB, NEUROG1, LBX1, LHX6, HOXB6, RUNX1,
SHOX2, PXDN, HOOK2, FOXG1, VAX1, EVX1, BARX1, FEV, DMRTA2, RELN, TBXT, FOXA1, FOXF2, MEIS1, NEUROD2, SOX11, HOXC4, MAFB, SKOR1, PITX1, CELSR1, POU3F3, FOXA2, PRPH, SIX2,
EGR1, TFAP2C, NCOA3, DLX1, MNX1, NPPC, BMP7, POU3F2, TBX5, HOXA5, SOX8, FLI1, BARHL1, GAD1, HOXC6, HOXD10, ELAVL2, SOX14, BCL11A, SIX3, CYP26A1, SLC32A1, KLF4, TAL1, TBX3,
ISL1, SOX2, MYOD1, IRX3, RORA, HOXD11, PRDM16, ANK1, CRABP1, HNF1B, WNT7B, GFI1, NR4A2, IRF4, MEIS2, DRGX, NRXN2, EMX2, TBR1, HOXD9, DLX5, GRM4, CACNA1E, HES5, HOXB3,
KCNMA1, SIM2, PAX8, BHLHE22, EMX1, NPTX1, HMX3, PRDM1, RFX4, GSC, SP8, NTRK2, SALL3, NFATC1, CDH4, GAD2, WT1, OLIG3, DLX4, HOXB5, NRN1, IRX1, TCF7L2, NFIX, EGR2,
FOXQ1, EBF2, EGR3, CELF4, SFRP2, PLPPR3, NHLH2, TLX1, MDGA1, CASZ1, CDX2, TAC1, FOXL1, C1QL1, PRRX1, ZFHX4, NXPH1, WNT3A, CRHR1, MRTFA, PRDM13, DLX6, PCDHGA5, DBX1, JPH3,
DLEC1, DLK1, CYP1B1, LOXL2, RET, CBLN1, SOX3, C1QTNF1, SCRT1, LEF1, ZBTB16, DLX3, HOXC10, FOXF1, ERBB4, TWIST2, GSX2, FOXP2, BCL11B, GRIK3, NPTX2, VAX2, HMX2, ZFHX3, TMEM132E,
RBFOX1, PRDM12, RARA, PAX1, VSX1, SYT6, ALX3, RGMA, NEFH, GRID1, GATA6, DMRT1, RBFOX3, MELTF, ID3, PHOX2A, ROBO3, EPAS1, IGF2BP1, TWIST1, CDH19, FOXD2, SALL1, HIC1, DMRT3,
EFNA2, KIF26B, LHX8, PDGFRA, FZD9, SOX5, EGR4, ONECUT3, NPAS3, CXCR4, MECOM, RSPO1, HES3, PDHX, IRF8, NRG3
